Organism: Homo sapiens
Source: miEAA, GO Annotations indirect mature

microRNAs (22):
hsa-miR-31-5p, hsa-miR-24-3p, hsa-miR-3714, hsa-miR-367-3p, hsa-miR-506-3p, hsa-miR-8061, hsa-miR-137-3p, hsa-miR-363-3p, hsa-miR-550a-3p, hsa-let-7f-5p, hsa-miR-92a-3p, hsa-miR-92b-3p, hsa-miR-32-5p, hsa-miR-124-3p, hsa-miR-361-5p, hsa-miR-3910, hsa-miR-200c-5p, hsa-miR-221-3p, hsa-miR-4760-5p, hsa-miR-561-3p, hsa-miR-25-3p, hsa-miR-548c-3p

microRNA set: transcription open complex formation at RNA polymerase II promoter (GO:0001113)
